Organism: Macaca mulatta
Source: Gene Ontology annotations
Aspect: biological process
Evidence codes: ISS sequence or structural similarity

Genes annotated directly (1):
- BAX (BCL2 associated X, apoptosis regulator): involved in, ISS

GO term: negative regulation of protein binding
Any process that stops, prevents, or reduces the frequency, rate or extent of protein binding.
Identifier: GO:0032091
Synonyms: down regulation of protein binding; down-regulation of protein binding; downregulation of protein binding
Parent terms: is a regulation of protein binding; is a negative regulation of binding
